Gene list: Anxiety Disorders
Species: Homo sapiens
Database: Harmonizome dataset HuGE Navigator Gene-Phenotype Associations
Set type: phenotype
Association: gene-phenotype associations by automated GWAS curation
Measurement: genetic association by text-mining

Genes (175):
ABCB1, ACHE, ACTN2, ADORA2A, ADRA2C, AFG3L2, ALDH2, APOE, AR, ASIC1, AUTS2, BCL2, BDNF, BMAL2, BRCA1, BRCA2, CACNA1C, CAMKK2, CHRNA3, CHRNA4, CHRNA5, CLINT1, CNR1, CNTN5, CNTN6,
COMT, CORT, CREB1, CRHR1, CRIPT, CRY1, CRY2, CTNND2, CYAT1, CYP2D6, DAOA, DBI, DGCR6, DISC1, DLG1, DLG2, DRD1, DRD2, DRD3, DRD4, DRD5, DTNBP1, ESR1, ESR2, FKBP5,
FZD9, GABBR1, GABRA2, GABRA3, GABRA6, GABRB3, GABRD, GABRG2, GABRG3, GAD1, GAD2, GALR1, GALR3, GCH1, GDF2, GLO1, GNRHR2, GRIA1, GRIA2, GRIN2A, GRIN2B, GRIN3B, GRK3, GRM5, GRM7,
GRM8, GSTM1, GSTT1, GTF2I, HCN4, HCRTR1, HTR1A, HTR1B, HTR2A, HTR2C, HTR3A, HTR3B, HTR5A, HTT, IMMP2L, IMPA2, MAOA, MAP2K5, MAT1A, MAT2A, MED12, MTHFR, MTOR, MYO3A, NGF,
NIPA1, NKX2-1, NLGN1, NOS1, NOS1AP, NOS2, NPPC, NPR3, NPS, NPSR1, NPY, NR3C1, NRG3, NRXN3, NSF, NTRK3, NTSR1, OATP1, OPRM1, OXTR, P2RX4, P2RX7, PAWR, PDE1A, PDE4B,
PENK, PLCB4, PLCD1, PLXNA2, PPP3CC, PRODH, PSMD9, PTPRD, RGS2, RORA, RTN4R, S100B, SAT1, SCN8A, SCT, SDK1, SGCE, SHMT1, SLC16A2, SLC18A1, SLC1A1, SLC1A2, SLC2A9, SLC6A1, SLC6A13,
SLC6A2, SLC6A3, SLC6A4, SLC7A4, SMOX, SMS, SSTR5, STX1A, SYNJ1, SYNJ2, TACR1, TFIP11, THAP1, TMPRSS9, TOMM40, TOR1A, TPH1, TPH2, TRH, TSNAX, TSPO, TTC1, TTR, VIP, ZNF804A
